Gene list: Hypocalciuria
Species: Homo sapiens
Database: Harmonizome dataset DisGeNET Gene-Phenotype Associations
Description: An abnormally decreased calcium concentration in the urine (FMA:12274). (Human Phenotype Ontology, HP_0003127)
Link: https://www.disgenet.org/browser/0/1/0/C0020599
Set type: phenotype
Association: gene-phenotype associations curated from genetic association studies
Measurement: genetic association by data aggregation from genome-wide association and other genetic association studies

Genes (16):
- HNF1A (HNF1 homeobox A)
- AP2S1 (adaptor related protein complex 2 subunit sigma 1)
- PTRH1 (peptidyl-tRNA hydrolase 1 homolog)
- FXYD2 (FXYD domain containing ion transport regulator 2)
- GNA11 (G protein subunit alpha 11)
- SLC12A3 (solute carrier family 12 member 3)
- TRPV5 (transient receptor potential cation channel subfamily V member 5)
- CASR (calcium sensing receptor)
- CLDN10 (claudin 10)
- FAM20A (FAM20A golgi associated secretory pathway pseudokinase)
- PTH (parathyroid hormone)
- HNF1B (HNF1 homeobox B)
- CLCNKB (chloride voltage-gated channel Kb)
- KCNJ1 (potassium inwardly rectifying channel subfamily J member 1)
- KCNJ10 (potassium inwardly rectifying channel subfamily J member 10)
- WNK4 (WNK lysine deficient protein kinase 4)
